GO term: regulation of canonical Wnt signaling pathway
Species: Rattus norvegicus
Database: Gene Ontology annotations
Description: Any process that modulates the rate, frequency, or extent of the Wnt signaling pathway through beta-catenin, the series of molecular signals initiated by binding of a Wnt protein to a frizzled family receptor on the surface of the target cell, followed by propagation of the signal via beta-catenin, and ending with a change in transcription of target genes.
Identifier: GO:0060828
Synonyms: regulation of canonical Wnt receptor signaling pathway; regulation of canonical Wnt receptor signalling pathway; regulation of canonical Wnt-activated signaling pathway; regulation of Wnt receptor signaling pathway through beta-catenin
Parent terms: is a regulation of Wnt signaling pathway
Regulates: regulates canonical Wnt signaling pathway
Child terms with annotated genes: negative regulation of canonical Wnt signaling pathway (144); positive regulation of canonical Wnt signaling pathway (124)
Aspect: biological process
Evidence codes: IBA biological aspect of ancestor; IEA electronic annotation; ISO sequence orthology; ISS sequence or structural similarity

Genes annotated directly (10):
- Amer1 (APC membrane recruitment protein 1): involved in, IBA; IEA; ISO
- Amer2 (APC membrane recruitment protein 2): involved in, IBA
- Amer3 (APC membrane recruitment protein 3): involved in, IBA
- Ccny (cyclin Y): involved in, IBA; ISO
- Gskip (GSK3B interacting protein): involved in, IEA
- Lrrk2 (leucine-rich repeat kinase 2): involved in, IBA; IEA; ISO
- Ppp2r3a (protein phosphatase 2, regulatory subunit B'', alpha): involved in, IBA
- Psen1 (presenilin 1): involved in, ISS; IEA; ISO
- Wwtr1 (WW domain containing transcription regulator 1): acts upstream of or within, ISO | involved in, IBA; IEA
- Yap1 (Yes1 associated transcriptional regulator): acts upstream of or within, ISO | involved in, IEA

Genes annotated directly: acts upstream of or within, ISO (5):
- Ift20 (intraflagellar transport 20)
- Mks1 (MKS transition zone complex subunit 1)
- Kpna1 (karyopherin subunit alpha 1)
- Ror2 (receptor tyrosine kinase-like orphan receptor 2)
- Axin1 (axin 1)

Genes annotated directly: involved in, IEA; ISO (9):
Znrf3 Rnf14 Btrc Fzd7 Zfp703 Gnaq Folr1 Fam53b Cdk14

Genes annotated directly: involved in, ISO (7):
- Ccnyl1 (cyclin Y-like 1)
- Ctnnd2 (catenin delta 2)
- Daam2 (dishevelled associated activator of morphogenesis 2)
- Dact1 (dishevelled-binding antagonist of beta-catenin 1)
- Emd (emerin)
- Gpc3 (glypican 3)
- Otulin (OTU deubiquitinase with linear linkage specificity)

Further genes annotated to more specific terms (244):
Adgra2, Adnp, Amfr, Ankrd6, Ankrd66, Apc, Apc2, Apoe, App, Aspm, Atp6ap2, Axin2, Bambi, Bicc1, Bmal1, Bmp2, Caprin2, Cav1, Cby1, Ccar2, Ccdc88c, Cdh1, Cdh2, Cdh3, Cdon,
Chd8, Col1a1, Csnk1a1, Csnk1d, Csnk1e, Csnk1g1, Csnk1g2, Csnk1g3, Ctdnep1, Cthrc1, Ctnnb1, Ctnnbip1, Cyld, Dab2, Dab2ip, Dact3, Dapk3, Ddit3, Ddx3x, Dkk1, Dkk2, Dkk3, Dkk4, Dlx5, Draxin,
Eda, Egf, Egfr, Egr1, Fermt1, Fgf10, Fgf2, Fgf9, Fgfr2, Fgfr3, Foxo1, Foxo3, Frat1, Frmd8, Frzb, Fuz, Fzd1, Fzd6, Fzd9, G3bp1, Gid8, Gli1, Gli3, Grem1, Gsk3a,
Gsk3b, Hdac1, Hdac2, Hhex, Ilk, Invs, Isl1, Jade1, Jrk, Kank1, Kctd1, Kremen1, Lats1, Lats2, Lgr4, Lgr5, Limd1, Lmbr1l, LOC100364427, LOC120100003, Lrp4, Lrrk1, Lypd6, Lzts2, Mad2l2,
Map3k1, Mapk14, Mcc, Mdk, Mesp1, Mest, Mir1, Mir145, Mir183, Mir199a2, Mir1a-1, Mir212, Mir26a1, Mir29b-3, Mir29b1, Mir29b2, Mir346, Mir665, Mllt3, Nfkb1, Nherf1, Nkd2, Nkx2-5, Nle1, Nod2,
Nog, Notch1, Notum, Nphp3, Nphp4, Nppa, Nrarp, Otud5, Peg12, Pfdn5, Pin1, Plekha4, Pou5f1, Ppm1a, Ppm1b, Ppm1n, Ppp2ca, Prdm15, Prickle1, Prkn, Ptk7, Ptpro, Ptpru, Rbms3, Rbpj,
Reck, Rnf146, Rnf220, Rps12, Rps12l1, Rps12l12, Rps12l2, Rps12l7, Rps12l8, Rspo1, Rspo2, Rspo3, Rspo4, Ruvbl1, Ruvbl2, Sbno1, Scel, Scyl2, Sdhaf2, Sema5a, Sfrp1, Sfrp2, Sfrp4, Sfrp5, Shh,
Shisa3, Shisa6, Siah2, Smad3, Smad4, Snai2, Sost, Sostdc1, Sox10, Sox13, Sox17, Sox2, Sox4, Sox9, Spin4, Src, Stk11, Stk3, Stk4, Sulf2, Tbl1x, Tbl1xr1, Tbx18, Tcf7l2, Tgfb1,
Tle1, Tle2, Tle3, Tle4, Tle5, Tle6, Tle7, Tmem131l, Tmem170b, Tmem196, Tmem198, Tmem198b, Tmem278, Tmem64, Tmem88, Tmem9, Tnks, Tnks2, Tpbg, Trpm4, Ttc21b, Ubac2, Ube2b, Ubr5, Usp34,
Usp46, Usp47, Usp8, Vcp, Vps35, Wdr20, Wdr48, Wls, Wnk1, Wnk2, Wnt10b, Wnt11, Wnt3a, Wnt5a, Wnt5b, Xiap, Zbed3, Zeb2, Zranb1
